anterior segment dysgenesis
Drosophila melanogaster, Alliance of Genome Resources disease annotations

An eye disease that is characterized by iris hypoplasia, an enlarged or reduced corneal diameter, corneal vascularization and opacity, posterior embryotoxon, corectopia, polycoria, an abnormal iridocorneal angle, ectopia lentis, and anterior synechiae between the iris and posterior corneal surface and is located in the anterior segment of the eye.

Identifier: DOID:0060648
Synonyms: anterior segment anomalies; anterior segment developmental anomaly; anterior segment mesenchymal dysgenesis; anterior segment ocular dysgenesis; ASMD; ASOD
Parent terms: is a monogenic disease; is a sclerocornea; is a syndrome; is a iris disease; is a Eye Abnormalities
Child terms with annotated genes: anterior segment dysgenesis 1 (1); anterior segment dysgenesis 3 (1); anterior segment dysgenesis 4 (1); anterior segment dysgenesis 5 (5); anterior segment dysgenesis 6 (2); anterior segment dysgenesis 7 (1)
Evidence codes: IEA electronic annotation

Associated genes (1):
- Ptx1 (Ptx1): implicated via orthology, IEA based on PITX3 (Hsa), Pitx3 (Mmu)

Further genes annotated to more specific terms (7):
Capr CG9109 croc Pxn spo spok toy
